Organism: Rattus norvegicus
Source: miEAA, miRBase Seed family mature

microRNAs (2):
rno-miR-101a-3p, rno-miR-101b-3p

microRNA set: ACAGUAC
